Organism: Xenopus tropicalis
Source: Gene Ontology annotations
Aspect: biological process
Evidence codes: IEA electronic annotation

Genes annotated directly (3):
- nans: acts upstream of or within, IEA
- cmas (cytidine monophosphate N-acetylneuraminic acid synthetase): acts upstream of or within, IEA
- cmah (cytidine monophospho-N-acetylneuraminic acid hydroxylase): acts upstream of or within, IEA

Further genes annotated to more specific terms (6):
- gnpda1 (glucosamine-6-phosphate deaminase 1)
- renbp (renin binding protein)
- nanp (N-acetylneuraminic acid phosphatase)
- amdhd2 (amidohydrolase domain containing 2)
- gnpda2 (glucosamine-6-phosphate deaminase 2)
- npl

GO term: N-acetylneuraminate metabolic process
The chemical reactions and pathways involving N-acetylneuraminate, the anion of 5-(acetylamino)-3,5-dideoxy-D-glycero-D-galacto-non-3-ulosonic acid.
Identifier: GO:0006054
Synonyms: N-acetylneuraminate metabolism
Parent terms: is a amino sugar metabolic process; is a carboxylic acid metabolic process
Child terms with annotated genes: N-acetylneuraminate catabolic process (5); N-acetylneuraminate biosynthetic process (1)
